Organism: Mus musculus
Source: Mouse Genome Informatics, Mammalian Phenotype annotations of single-gene genotypes

Genes whose perturbation gives this phenotype (24):
- Adamts18 (ADAM metallopeptidase with thrombospondin type 1 motif 18): Adamts18<tm1.1Wzha>/Adamts18<tm1.1Wzha> PMID:28145888
- Akna (AT-hook transcription factor): Akna<tm1Mak>/Akna<tm1Mak> PMID:21606955
- Akr1c21 (aldo-keto reductase family 1, member C21): Akr1c21<em1Wany>/Akr1c21<em1Wany> PMID:34590152
- Arhgap25 (Rho GTPase activating protein 25): Arhgap25<tm1a(KOMP)Wtsi>/Arhgap25<tm1a(KOMP)Wtsi> PMID:27566826
- Arrb2 (arrestin, beta 2): Arrb2<tm1Rjl>/Arrb2<tm1Rjl> PMID:16378096
- Cd44 (CD44 antigen): Cd44<tm1Hbg>/Cd44<tm1Hbg> PMID:18250474
- Cpn1 (carboxypeptidase N, polypeptide 1): Cpn1<tm1Raw>/Cpn1<tm1Raw> PMID:19414808
- Ctla4 (cytotoxic T-lymphocyte-associated protein 4): Ctla4<tm1All>/Ctla4<tm1All> PMID:11035773
- Cybb (cytochrome b-245, beta polypeptide): Cybb<tm1Din>/Cybb<tm1Din> PMID:16816381
- Fpr2 (formyl peptide receptor 2): Fpr2<tm1Rjf>/Fpr2<tm1Rjf> PMID:20107188
- Hpgds (hematopoietic prostaglandin D synthase): Hpgds<tm1Urad>/Hpgds<tm1Urad> PMID:16547141
- Il1rn (interleukin 1 receptor antagonist): Il1rn<tm1Dih>/Il1rn<tm1Dih> PMID:10749768
- Lif (leukemia inhibitory factor): Lif<tm1Stw>/Lif<tm1Stw> PMID:9651226
- Mir146 (microRNA 146): Mir146<tm2.1Bal>/Mir146<tm2.1Bal> PMID:21555486
- Mir223 (microRNA 223): Mir223<tm1Fcam>/Mir223<tm1Fcam> PMID:18278031
- Mst1r (macrophage stimulating 1 receptor (c-met-related tyrosine kinase)): Mst1r<tm1.1Sew>/Mst1r<tm1.1Sew> PMID:11518730
- Ncf1 (neutrophil cytosolic factor 1): Ncf1<tm1Shl>/Ncf1<tm1Shl> PMID:7650482
- Nfe2l2 (nuclear factor, erythroid derived 2, like 2): Nfe2l2<tm1Mym>/Nfe2l2<tm1Mym> PMID:17602956
- Ntan1 (N-terminal Asn amidase): Ntan1<tm1Avar>/Ntan1<tm1Avar> PMID:10805755
- Ppm1a (protein phosphatase 1A, magnesium dependent, alpha isoform): Ppm1a<tm1.2Lavi>/Ppm1a<tm1.2Lavi> PMID:25196308
- Prkcd (protein kinase C, delta): Prkcd<tm1Kin>/Prkcd<tm1Kin> PMID:11976687
- Serpine1 (serine (or cysteine) peptidase inhibitor, clade E, member 1): Serpine1<tm1Mlg>/Serpine1<tm1Mlg> PMID:15869599
- Stip1 (stress-induced phosphoprotein 1): Stip1<tm1.2Mamp>/Stip1<tm1.2Mamp> PMID:23729591
- Vwf (Von Willebrand factor): Vwf<tm1.1Geno>/Vwf<+> PMID:27212476; Vwf<tm1.1Geno>/Vwf<tm1.1Geno> PMID:27212476

Further genes annotated to more specific terms (136):
- Adora2b (adenosine A2b receptor)
- Ash1l (ASH1 like histone lysine methyltransferase)
- Atf2 (activating transcription factor 2)
- Bcr (BCR activator of RhoGEF and GTPase)
- C1qtnf4 (C1q and tumor necrosis factor related protein 4)
- C1qtnf6 (C1q and tumor necrosis factor related protein 6)
- C3ar1 (complement component 3a receptor 1)
- Casp12 (caspase 12)
- Ccr1 (C-C motif chemokine receptor 1)
- Ccr5 (C-C motif chemokine receptor 5)
- Cd276 (CD276 antigen)
- Cd28 (CD28 antigen)
- Cd300lf (CD300 molecule like family member F)
- Cd96 (CD96 antigen)
- Cfh (complement component factor h)
- Cish (cytokine inducible SH2-containing protein)
- Cmklr1 (chemerin chemokine-like receptor 1)
- Dusp1 (dual specificity phosphatase 1)
- Dusp10 (dual specificity phosphatase 10)
- Dusp11 (dual specificity phosphatase 11 (RNA/RNP complex 1-interacting))
- Eif2ak2 (eukaryotic translation initiation factor 2-alpha kinase 2)
- Enpp3 (ectonucleotide pyrophosphatase/phosphodiesterase 3)
- Exph5 (exophilin 5)
- F11r (F11 receptor)
- Fas (Fas cell surface death receptor)
- Fbn1 (fibrillin 1)
- Fcer1a (Fc receptor, IgE, high affinity I, alpha polypeptide)
- Fcer2a (Fc receptor, IgE, low affinity II, alpha polypeptide)
- Fcgr2b (Fc receptor, IgG, low affinity IIb)
- Fes (Fes proto-oncogene, tyrosine kinase)
- Flg (filaggrin)
- Fos (Fos proto-oncogene, AP-1 transcription factor subunit)
- Foxp3 (forkhead box P3)
- Fyn (Fyn proto-oncogene, Src family tyrosine kinase)
- Gfi1 (growth factor independent 1 transcription repressor)
- Gpa33 (glycoprotein A33 transmembrane)
- Gpr108 (G protein-coupled receptor 108)
- Gpr34 (G protein-coupled receptor 34)
- Hnrnpd (heterogeneous nuclear ribonucleoprotein D)
- Hspa12a (heat shock protein family A (Hsp70) member 12A)
- Ifng (interferon gamma)
- Ighg1 (immunoglobulin heavy constant gamma 1 (G1m marker))
- Il10 (interleukin 10)
- Il13 (interleukin 13)
- Il20rb (interleukin 20 receptor beta)
- Il22 (interleukin 22)
- Il25 (interleukin 25)
- Il27 (interleukin 27)
- Il4ra (interleukin 4 receptor, alpha)
- Il6st (interleukin 6 signal transducer)
- Irak3 (interleukin-1 receptor-associated kinase 3)
- Jund (jun D proto-oncogene, AP-1 transcription factor subunit)
- Kcnj8 (potassium inwardly-rectifying channel, subfamily J, member 8)
- Lacc1 (laccase domain containing 1)
- Lat2 (linker for activation of T cells family, member 2)
- Lcn10 (lipocalin 10)
- Lep (leptin)
- Lepr (leptin receptor)
- Lgals2 (lectin, galactose-binding, soluble 2)
- Lgals3bp (lectin, galactoside-binding, soluble, 3 binding protein)
- Lilrb4a (leukocyte immunoglobulin-like receptor, subfamily B, member 4A)
- Lpar2 (lysophosphatidic acid receptor 2)
- Marchf2 (membrane associated ring-CH-type finger 2)
- Mefv (Mediterranean fever)
- Mertk (MER proto-oncogene tyrosine kinase)
- Metrnl (meteorin, glial cell differentiation regulator-like)
- Mfsd2b (MFSD2 lysolipid transporter B, sphingolipid)
- Milr1 (mast cell immunoglobulin like receptor 1)
- Mir149 (microRNA 149)
- Mir21a (microRNA 21a)
- Mme (membrane metallo endopeptidase)
- Mmp9 (matrix metallopeptidase 9)
- Ncoa3 (nuclear receptor coactivator 3)
- Nfkbid (nuclear factor of kappa light polypeptide gene enhancer in B cells inhibitor, delta)
- Nlrc3 (NLR family, CARD domain containing 3)
- Nlrp3 (NLR family, pyrin domain containing 3)
- Nlrx1 (NLR family member X1)
- Nr4a1 (nuclear receptor subfamily 4, group A, member 1)
- Otc (ornithine transcarbamylase)
- Otud1 (OTU domain containing 1)
- Parg (poly (ADP-ribose) glycohydrolase)
- Pcsk1 (proprotein convertase subtilisin/kexin type 1)
- Pias1 (protein inhibitor of activated STAT 1)
- Pilra (paired immunoglobin-like type 2 receptor alpha)
- Pip5k1b (phosphatidylinositol-4-phosphate 5-kinase, type 1 beta)
- Pla2g2d (phospholipase A2, group IID)
- Pla2g4a (phospholipase A2, group IVA (cytosolic, calcium-dependent))
- Ppara (peroxisome proliferator activated receptor alpha)
- Ppia (peptidylprolyl isomerase A)
- Procr (protein C receptor, endothelial)
- Ptafr (platelet-activating factor receptor)
- Ptgdr2 (prostaglandin D2 receptor 2)
- Ptger3 (prostaglandin E receptor 3 (subtype EP3))
- Ptges (prostaglandin E synthase)
- Ptges2 (prostaglandin E synthase 2)
- Ptgs1 (prostaglandin-endoperoxide synthase 1)
- Ptgs2 (prostaglandin-endoperoxide synthase 2)
- Rab26 (RAB26, member RAS oncogene family)
- Rab44 (RAB44, member RAS oncogene family)
- Rcan1 (regulator of calcineurin 1)
- Rgs13 (regulator of G-protein signaling 13)
- Rgs3 (regulator of G-protein signaling 3)
- Rhbdd1 (rhomboid domain containing 1)
- Sbsn (suprabasin)
- Sectm1a (secreted and transmembrane 1A)
- Serpina1
- Serpina6 (serine (or cysteine) peptidase inhibitor, clade A, member 6)
- Sigirr (single immunoglobulin and toll-interleukin 1 receptor (TIR) domain)
- Slc2a6 (solute carrier family 2 (facilitated glucose transporter), member 6)
- Slc37a2 (solute carrier family 37 (glycerol-3-phosphate transporter), member 2)
- Slpi (secretory leukocyte peptidase inhibitor)
- Smpdl3b (sphingomyelin phosphodiesterase, acid-like 3B)
- Srxn1 (sulfiredoxin 1 homolog (S. cerevisiae))
- Sstr4 (somatostatin receptor 4)
- Stard7 (StAR related lipid transfer domain containing 7)
- Stat3 (signal transducer and activator of transcription 3)
- Tbk1 (TANK-binding kinase 1)
- Tbxa2r (thromboxane A2 receptor)
- Tcrd (T cell receptor delta chain)
- Thbd (thrombomodulin)
- Tia1 (cytotoxic granule-associated RNA binding protein 1)
- Tmem106a (transmembrane protein 106A)
- Tnf (tumor necrosis factor)
- Tnfaip8l2 (tumor necrosis factor, alpha-induced protein 8-like 2)
- Tnfrsf1a (tumor necrosis factor receptor superfamily, member 1a)
- Trafd1 (TRAF type zinc finger domain containing 1)
- Trem2 (triggering receptor expressed on myeloid cells 2)
- Treml1 (triggering receptor expressed on myeloid cells-like 1)
- Trim8 (tripartite motif-containing 8)
- Trpm4 (transient receptor potential cation channel, subfamily M, member 4)
- Trpm7 (transient receptor potential cation channel, subfamily M, member 7)
- Tsc22d3 (TSC22 domain family, member 3)
- Ttc39aos1 (Ttc39a opposite strand RNA 1)
- U90926 (cDNA sequence U90926)
- Usp18 (ubiquitin specific peptidase 18)
- Vipr2 (vasoactive intestinal peptide receptor 2)

Phenotype: increased acute inflammation
greater than the expected early reaction of the microcirculation, characterized by movement of fluid and leukocytes from the blood into extravascular tissues; initiated by injury, infection, or local immune response
Identifier: MP:0005088
Synonyms: increased acute inflammatory response
Parent terms: is a increased inflammatory response; is a abnormal acute inflammation
Child terms with annotated genes: increased susceptibility to type I hypersensitivity reaction (40); increased susceptibility to type III hypersensitivity reaction (3); increased susceptibility to type IV hypersensitivity reaction (25); increased susceptibility to endotoxin shock (79)
